# mitochondrial complex IV deficiency nuclear type 16

Organism: Homo sapiens
Source: Alliance of Genome Resources disease annotations
Evidence codes: IAGP association of genotype and phenotype

A COX deficiency, benign infantile mitochondrial myopathy that has material basis in homozygous mutation in the COX4I1 gene on chromosome 16q24.1.

Associated genes (1):
- COX4I1 (cytochrome c oxidase subunit 4I1): implicated, IAGP

Identifier: DOID:0070501
Synonyms: COX4I1-RELATED CONDITION; MC4DN16
Parent terms: is a autosomal recessive disease; is a COX deficiency, benign infantile mitochondrial myopathy
